Organism: Danio rerio
Source: Gene Ontology annotations
Aspect: biological process
Evidence codes: IMP mutant phenotype

Genes annotated directly (1):
- myd88 (MYD88 innate immune signal transduction adaptor): acts upstream of or within, IMP PMID:29651289

GO term: positive regulation of lipopolysaccharide-mediated signaling pathway
Any process that activates or increases the frequency, rate or extent of signaling in response to detection of lipopolysaccharide.
Identifier: GO:0031666
Synonyms: positive regulation of lipopolysaccharide-mediated signalling pathway; positive regulation of LPS-mediated signaling pathway; up regulation of lipopolysaccharide-mediated signaling pathway; up-regulation of lipopolysaccharide-mediated signaling pathway; upregulation of lipopolysaccharide-mediated signaling pathway
Parent terms: is a positive regulation of response to biotic stimulus; is a positive regulation of signal transduction; is a regulation of lipopolysaccharide-mediated signaling pathway; is a positive regulation of response to external stimulus
Regulates: positively regulates lipopolysaccharide-mediated signaling pathway
